# salivary gland disease

Organism: Rattus norvegicus
Source: Rat Genome Database disease ontology annotations
Evidence codes: ISO sequence orthology

A mouth disease located in the salivary gland.

Genes annotated directly (1):
- Casp3 (caspase 3): ISO PMID:19356238

Further genes annotated to more specific terms (187):
Ddx3x, Id3, Atp6v1a, Tnfsf13b, Ezh1, Mto1, Vip, Ptpn22, Ppfia3, E2f1, Rorc, Tac1, Nefl, Ccr5, Igfbp2, Sptan1, Afg3l2, Gstm1, Pcsk1n, RT1-Bb, Foxp1, Homer3, Il13, Mtus1, Creld1,
C3, Isyna1, Cyp1a1, Med13l, Il27, Bdnf, Vcan, Crp, Dyrk1a, Tubb4a, Muc16, Nono, Slc12a2, mt-Nd4, Ctla4, Pura, Icam1, Cd40lg, Wac, Smarca4, Pik3r1, Cit, Cast, RT1-Ba, Gatad2b,
Cacna1c, Jag1, Tmem161b, Krt5, Mmp3, Arid1b, Ep300, Gas2, Kmt2a, Polg, Scn8a, Uchl1, Tnfaip3, Huwe1, Polr3a, Hnrnph1, Cldn10, Irx4, Pon1, Mir155, Sox4, Nfkbia, Il2, Ccr2, Phip,
Son, Il10, Tnf, Pla2g6, Dtl, St3gal4, Mier2, Chaf1b, Foxg1, Rbfox2, Deaf1, Bst2, Fn1, St14, Fcgr2a, Xrcc1, Dync1h1, Anxa7, Aqp1, Ccnd1, Clcn4, RT1-Db1, Top2a, Sars2, Adcy5,
Fas, Itsn2, Satb2, Fat1, Hmox1, Selp, Wnt5b, Cdh1, Map3k14, Fgf8, Cd4, Atrx, Plag1, Reg1a, Marcks, Bcl11b, Calm1, Stat4, Apoe, Ncf1, Fgf10, Cic, Gdnf, Ccr7, Aire,
Espl1, Il23r, Lta, Atp1a3, Serpinf1, Dgkq, Smc1a, Il4, Slc26a3, Thbs1, Tgfb1, Prdm1, Il12a, Gon4l, Cdkn1a, Ca1, Mmp9, Ca2, Aspm, Cyp19a1, Il6, Fanca, Satb1, Gtf2i, Irak1bp1,
Krt15, Pttg1, Muc5ac, Il1rn, Traf3ip2, En1, Gucy1a1, Tnip1, Prkd1, Itgb4, Il2ra, Pygb, Vars2, Il18, Mlc1, Vps13a, Sox11, Zdhhc9, Gins2, Efhd1, Agk, Gas6, Neto2, Kdr, Pdzk1,
Vim, Mark2, Ptgs1, Ptch1, Bcl11a, Slc24a3, Il17a, Tcf4, Col2a1, Ifng, Dapk1, Muc19

Identifier: DOID:10854
Synonyms: non-neoplastic salivary gland disease; salivary gland diseases
Parent terms: is a mouth disease
Child terms with annotated genes: aplasia of lacrimal and salivary glands (1); parotid disease (3); sialadenitis (6); submandibular gland disease (1); Sialorrhea (49); Salivary Gland Neoplasms (56); Xerostomia (75)
